Organism: Homo sapiens
Source: Enrichr library Virus-Host PPI P-HIPSTer 2020
Set type: human proteins that interact, or are predicted to interact, with a virus or viral protein
Resource: http://phipster.org/

Genes (40):
SRC, DTX3, ITGA4, ARHGEF11, GSK3B, DIDO1, EGFR, BAG3, EZR, PFAS, ARRB2, ATM, CD8A, SYNJ1, TRIM21, FN1, GRB2, WASF1, DAAM1, PRKAA1, FASLG, STAT3, ENAH, EVL, TBP,
VCAM1, CD4, YLPM1, TRIM28, STAT1, B2M, MEX3C, EP300, PCNA, MSN, DIAPH1, SRPK2, FMNL1, PDE4D, CALR

Gene set: Vaccinia virus semaphorin-like protein
